Organism: Homo sapiens
Source: Probes & Drugs

Targets (25):
- AGTR1 (angiotensin II receptor type 1): biochemical pActivity 5.72
- ALDH1A1 (aldehyde dehydrogenase 1 family member A1): biochemical pActivity 5.05
- ALOX12 (arachidonate 12-lipoxygenase, 12S type): biochemical pActivity 4.65
- BLA(TEM-2): cellular pActivity 5.04
- CYP1A2 (cytochrome P450 family 1 subfamily A member 2): biochemical pActivity 6.0
- CYP2C19 (cytochrome P450 family 2 subfamily C member 19): biochemical pActivity 5.6
- CYP2C9 (cytochrome P450 family 2 subfamily C member 9): biochemical pActivity 6.2
- CYP2D6 (cytochrome P450 family 2 subfamily D member 6 (gene/pseudogene)): biochemical pActivity 4.85
- CYP3A4 (cytochrome P450 family 3 subfamily A member 4): biochemical pActivity 4.6
- DNAB: biochemical pActivity 5.24
- FBXO3 (F-box protein 3): biochemical pActivity 5.85
- FFP: biochemical pActivity 5.2
- FTL (ferritin light chain): biochemical pActivity 4.75
- GAA (alpha glucosidase): biochemical pActivity 6.7
- HPGD (15-hydroxyprostaglandin dehydrogenase): biochemical pActivity 4.95
- HTT (huntingtin): biochemical pActivity 4.75
- LMNA (lamin A/C): biochemical pActivity 4.8
- MAPT (microtubule associated protein tau): biochemical pActivity 5.03
- NPSR1 (neuropeptide S receptor 1): biochemical pActivity 5.0
- PKM (pyruvate kinase M1/2): biochemical pActivity 5.4
- RAD51 (RAD51 recombinase): biochemical pActivity 6.14
- RORC (RAR related orphan receptor C): biochemical pActivity 5.42
- SKA: biochemical pActivity 5.53
- TGR: biochemical pActivity 7.0
- TLR9 (toll like receptor 9): cellular pActivity 5.37

Compound: PD232108
